Gene class: Tissue expression cluster 52: Non-specific - Cellular respiration
Species: Homo sapiens
Database: Human Protein Atlas

Genes (297):
SELENOK, NDUFB9, PPP2R1A, TRMT2B, MRPL16, SLC16A1, COQ2, AFG3L2, ANKRD9, HDHD5, LSM1, MT-CO2, MRPL12, ATP5F1E, OXA1L, MRPS30, CMC4, COX6C, COQ3, COX4I1, TIMM23, SDHA, NDUFB5, HADHB, PFDN1,
ATP5MK, PTGR2, MUL1, UQCR10, NDUFB8, HEATR5A, ATP5MG, TIMM17B, LARP7, MTRF1L, NDUFB7, HADHA, TMEM126A, PFKFB2, NDUFA11, NDUFA12, MAD2L1BP, NDUFB1, SMG5, SPG7, NDUFS1, RETREG1, ESRRA, VPS18, TIMM17A,
MT-ND4L, DMAC1, VDAC1, CRELD1, NDUFB11, DAP3, CNOT11, MICOS13, ANAPC15, TBC1D7, ZNF530, UQCRB, DGLUCY, HIGD2A, MGST3, QRSL1, HAX1, NDUFS6, SNF8, NDUFC2, MRPL28, CMC2, GOT1, MCRS1, NDUFAF6,
GHITM, CHCHD4, NDUFB4, ZFP3, ZNF480, FITM1, ATP5F1A, UQCRQ, KAT2B, MRPL47, ABCB7, STARD7, NUBP1, PRDX2, BSG, PHPT1, PMF1, FASTKD1, ATP5PD, TOMM22, COX8A, MRPS9, NDUFV1, NDUFA5, ACADVL,
MT-ATP8, MRPL15, GDE1, MRPS18B, COX6B1, MRPS27, OPA3, COX10, MRPS7, ISCU, ECSIT, MLX, HCCS, GATB, NDUFA13, HARS2, DYRK2, NDUFS8, NCBP2AS2, ATPAF1, NDUFA7, ATP5MJ, DNAJA4, NDUFAB1, TAFAZZIN,
EIF1AY, ATP5IF1, THAP4, COX7C, PTCD3, NDUFV2, MDH2, RNF10, SNRPC, COMMD3, MRPS31, BAG1, MT-ND6, MRPS16, MRPL41, MLH1, NUDT8, LSM3, TPI1, LDHB, MRPL21, SNAPIN, ATP5MC3, KGD4, NDUFB6,
ABHD18, SLC6A8, UQCC2, MPC1, MPI, NDUFA9, PPP5C, H3C6, RTN4IP1, NDUFS2, UQCRFS1, FMC1, NMNAT1, MTFR1L, MT-CO1, ACO2, APOO, TRPT1, SMIM11, DCTPP1, MT-CO3, ATP5MC1, PDHB, MT-ND5, MSRB2,
UQCC1, MT-CYB, COA1, PTGDR2, OGDH, UBE2G2, MTIF3, ATP5F1C, CYCS, MAPKAPK2, TIMM21, SNTA1, DLD, COQ9, NF2, DNAJC11, NDUFS4, UQCRC2, TAF8, PPA2, CHCHD10, PTPA, FASTKD4, NDUFA2, UBL5,
ATP5PO, ANKH, COX17, IDH3B, SDHAF4, IDH3G, MUSK, MTMR14, COXFA4, OPA1, NDUFV3, COPS5, TUFM, ATP5PF, NDUFB3, ATP5ME, MRPL35, MT-ND1, NDUFS3, GTF3A, TIMM8B, MICOS10, DYNLL2, NDUFAF5, TOMM40L,
IDH3A, COX5B, AP5S1, CAPZA2, TMEM164, RTCA, AC007325.4, DDO, ROGDI, CHCHD7, CYC1, CAMTA1, LRRFIP2, COLQ, UQCRC1, HIGD1A, MT-ND2, ACOT8, MRPS33, PTGES2, MT-ND3, ATPAF2, DNAJA2, OXNAD1, COX14,
MAPDA, MED9, NDUFA6, PLA2G15, DLST, MRPL1, U2AF1L4, RP9, BCL7B, MRPS11, TMEM242, GPI, TIMM50, TIMM22, ATP5F1B, UQCR11, NDUFA1, GOT2, IMMT, RMDN1, COX5A, PCYT1A, MTIF2, NDUFC2-KCTD14, COX7B,
MT-ND4, NDUFB2, PIGS, MRRF, NDUFS5, SDHB, BOLA3, NDUFA10, MT-ATP6, SLC25A3, ATP5MC2, NDUFA8, PRADC1, TLL2, POMGNT1, ENSG00000267318, SLC25A11, UQCRH, ATP5MF, TATDN3, PCBD2, SLIRP
